Lobule III, granular layer
Mus musculus, Enrichr library Allen Brain Atlas

Set type: genes expressed above or below the brain average in a brain structure
Resource: http://www.brain-map.org/

Up-regulated or higher (301):
A2m, Aasdh, Aass, Abcd3, Ablim1, Acot2, Acsbg1, Adgrg6, Aff1, Akt2, Alpk2, Als2, Ano6, Dao, Aph1b, Appl2, Aqp4, Arap1, Arhgap31, Arhgap5, Asph, Astn2, Atp2a3, B3galnt2, B3gnt5,
Bcar1, Btg1, C11ORF70, C1ORF21, C2ORF54, C3ORF58, Calhm2, Card6, Casq2, Catsper1, Cbll1, Cbln1, Cbln3, Ccdc116, Ccdc17, Ccdc28b, CCL3L3, Cdc42ep4, Cdh15, Cdh22, Cdk5rap2, Cdkn1b, Ceacam1, Cep295nl, Cep72,
Cep76, Chd7, Chml, Chn2, Chst8, Cnksr3, Coro2b, Coxfa4l2, Creg1, Cthrc1, Cxcl14, Cxcr1, Cyth3, Dcaf6, Dck, Cr2, Dgkd, Dipk1c, Dkk4, Dnajc3, Dnali1, Dnhd1, Dusp10, Dusp5, Dytn,
Ebf1, Ebf2, Efhb, En2, Erc1, Exph5, Fam107a, Fam107b, Fam117a, Fam78b, Fanci, Far2, Fem1c, Fgd3, Fgf7, Fnip2, Foxk2, Foxp4, G6pdx, Galnt13, Gdf10, Gdpd1, Gen1, Git2, Gli1,
Gna13, Gng13, Gphb5, Gpr180, Gpr37l1, Gpr55, Gpr63, Gprc5c, Gria4, Grid2, Grin2c, Grm1, Grm4, Hbegf, Hcn4, Hdac8, Heatr5a, Hepacam, Hes3, Hif3a, Hipk2, Hk2, Homer3, Hopx, Hsd11b1,
Htr1b, Hunk, Dap, Icmt, Il16, Il7, Itga3, Itgb1bp1, Itpripl2, Kcnip1, Kcnk1, Kcnk10, Kcnn3, Kcnt1, Kdm2b, KIAA1377, Kit, Kitl, Klk4, Krt27, Krt5, Lcat, Lfng, Lgi4, Lgr4,
Lhpp, Lhx1, Lingo3, LOC100507656, Lrch1, Lrig1, Lrp8, Ltbp2, Manba, Mcc, Metrn, Mis18bp1, Mmp24, Mpeg1, Mpzl1, Mrpl9, Msi1, Mtus1, Mybpc1, Myorg, Nat8b-ps, Nek2, Neu4, Neurod1, Nexn,
Nkain4, Noxo1, Npas3, Nr1h4, Nrg3, Ntn1, Nwd1, Odf2, Ogg1, Opn3, Or10c1, Or52i2, Palld, Pappa2, Paqr6, Parp4, Pax6, Pbk, Pcbp4, PCDHGB3, Pcdhgc3, Pcp2, Pcsk4, Pcsk6, Pdcl,
Pde5a, Pdilt, Pdp2, Pepd, Pex13, Phc2, Pitpnm1, Pkd2l2, Pkp3, Plxdc1, Pogk, Polr3k, Ppp6r2, Prag1, Prdm16, Prex2, Prkg1, Prkg2, Prss57, Psd2, Ptch1, Ptpn13, Ptpn22, Ptprm, Ptprr,
Ptprz1, Pygl, Qrsl1, Rab33b, Rab43, Rag2, Rdh11, Reln, Rfx4, Rhoc, Rnf19b, Rora, Rps6ka1, Rps6ka5, S1pr1, Sec31b, Selenom, Selenon, Septin2, Shd, Slain2, Slc1a6, Slc20a2, Slc22a4, Slc25a18,
Slc35c1, Slc41a3, Slc46a1, Slc4a4, Slc9a3, SLCO1B3, Smad5, Smarcd2, Snrk, Snx31, Sox9, Specc1, Spry3, Stk17b, Strn3, Svil, Syne1, Tacr2, Tbx3, Tex261, Tfcp2l1, Them4, Timp4, Tjp2, Tmem204,
Tmem41a, Tmem47, Tmem64, Tnc, Tril, Trpc3, Tspan11, Tst, Ttll10, Ttll5, Uap1l1, Ucp1, Vim, Wdr38, Wfdc1, Wfdc5, Wiz, Wnt3, Zbtb46, Zdhhc1, Zdhhc14, Zfp142, Zic1, Zic2, Zkscan14,
ZNF14

Down-regulated or lower (300):
Actl6b, Adam11, Adck1, Adck5, Add2, Adgrg2, Adpgk, Aldh1b1, Angel2, Ankrd11, Apc, Aplp1, Arhgdia, Arhgef1, Arl5a, Arl6ip1, Arpc1a, Arr3, Ascc2, Aspdh, Asphd2, Atg16l2, Atg4a, Atl1, Atmin,
Atxn7l3b, Aurka, AW554918, Bag2, Bcl2l2, Bend5, Bhlha15, Bin1, Bscl2, C10ORF35, C2, C8ORF37, Cacnb1, Camta1, Carhsp1, Carm1, Ccdc28a, Ccdc82, Cd5, Cdc42ep2, Cdh8, Cdkn2c, Cenph, Cep250, Chga,
Chrm3, Cib2, Clta, Cog2, Comt, Cox7a2l, Crtac1, Cryz, Csk, Csnk1e, Csnk1g2, Cspg5, Cstf2, Ctnnbip1, Cyp51, Dbnl, Ddhd1, Ddi2, Dhx30, Disp2, Dnajc13, Dnajc21, Dnajc8, Dnlz, Drc3,
Dusp26, Dynll1, Ecel1, Eeig1, Efhd2, Eid3, Enah, Entpd5, Ep400, Epcam, Epha5, Erbb4, Erh, Erlin1, Evi2b, Exosc2, Ezh1, F2, F8, Fabp3, Fads3, Fam110a, FAM205A, Fam98c, Fbxl2,
Fbxo32, Fbxw2, Fdft1, Fdps, Flot2, Fscn2, Ftsj3, Fuca2, G3bp2, Gabra3, Gabrb1, Gabrb3, Gabrg3, Galns, Gga2, Gmfb, Gng11, Gng2, Gpc1, Grpr, Gstm3, Gtf2a1, Haus1, Hdac3, Hectd2,
Hes5, Hirip3, HMP19, Homer2, Hsd17b13, Htr2a, Imp3, Il18bp, Il4, Insyn2a, Kcnt2, Kcnv2, KIAA0895, KIAA1024L, KIAA1598, Kifc1, Klhdc8a, Klhl21, Leprot, Lins1, Lmo7, Lrp3, Lrrc55, Lta4h, Ltb4r1,
Macc1, Mageb16, Map3k11, Matk, Mc4r, Mcrip2, Mest, Mfap2, Mmachc, Mns1, Mgat1, Pfn2, Mtif2, Mycbp2, Myh11, Myh4, Myl6b, Myo1c, N4bp2l1, Naca, Ndn, Necab2, Neto1, Nle1, Nme3,
Nol12, Nol3, Npc2, Nrp2, Nsun2, Nudc, Nudt15, Nudt16, Nxf1, Olfm2, Osbpl5, Oscp1, Pak3, Patz1, Pcdha7, Pcgf6, Pcsk1n, Pcyox1, Pde4a, Pdia5, Pfdn2, Pgrmc1, Phf12, Phf23, Phka2,
Phlpp2, Pla2g6, Pld3, Pllp, Poglut2, Ppfia3, Ppia, Ppm1e, Prickle2, Prkar1b, Psma7, Psmd4, Ptpn11, Rab27b, Rab9, Rabepk, Ralbp1, Ralyl, Rbm19, Reep5, Rexo2, Rgs11, Rgs4, Rgs7, Rimbp2,
Riok2, Rnf180, Rpl13a, Rpl23, Rpl27a, Rpl35a, Rpl7a, Rps15, Rps23, Rps28, Rps6ka4, Rrp7a, Rsad1, Scarb2, Sec61a2, Septin14, Sgk2, Sh3bp5l, Shoc2, Sirt3, Skp1, Slc1a1, Slc22a17, Slc25a11, Slc6a7,
Slc7a4, Slc9a1, Slf1, Smurf1, Snapc1, Sorcs1, Ssh3, Sult4a1, Swi5, Syn1, Syngr3, Tbc1d14, Tcea2, Tceal9, Terf1, Thap4, Thbs3, Tkt, Tmem125, Tmem176a, Tmem179, Tmem45b, Tor1aip2, Trh, Trim2,
Trpc5, Tspan17, Tsr2, Ttc3, Tuba1b, Tubg2, Txndc5, Uchl1, UGT1A3, Unc45a, Vill, Vps37c, Vps54, Vsnl1, Wdr1, Wdr12, Wdr47, Wnt11, Wsb1, Yipf4, Ylpm1, Zdhhc20, Zfp366, Zscan22, Zswim6
